Organism: Homo sapiens
Source: Harmonizome dataset ENCODE Transcription Factor Binding Site Profiles (part 3 of 3)
Set type: transcription factor binding site profile
Association: gene-transcription factor binding site profile associations by binding of transcription factor near transcription start site of gene in cell line
Measurement: transcription factor DNA-binding by ChIP-seq

Genes, continued:
TM7SF3, INCA1, CCDC148, NUP35, NFATC3, ABHD1, ISY1-RAB43, NMT1, NDUFB5, B3GLCT, LMLN, MIR4287, BPNT1, STRAP, TMEM230, FAM53C, IFTAP, VPS28, SRD5A1, KRABD5, ACSL3, ZSWIM1, LOC148709, RUSC2, EIF4G2,
C15orf40, CFAP119, GLRX5, NXF5, GOLM1, ITCH, LCLAT1, C19orf73, PPM1H, IK, ODAD1, CLN5, GID4, TAX1BP3, TEF, POLE4, ADIRF, UCHL5, TRNT1, PEX2, FAM117A, RBM3, CDK5, TNPO3, CECR3,
CCL15, ZNF200, KCNQ1OT1, XRCC6, TMEM18, G3BP2, RAB5B, DYRK2, ENOSF1, HOMER1, C1QTNF2, ATF1, ADIG, TRAM2, TMEM198, LINC00479, HAPSTR1, ENO1-AS1, TMEM101, VAMP5, MIR4514, CMTM4, MORC2, DTNA, ACIN1,
FAM86FP, B4GALNT3, FAF1, RPP38-DT, MAPRE2, WDR3, ACLY, TIGD4, ATOSB, DPAGT1, DBI, ACTMAP, PES1, MICALL1, NADK, DDX39A, ZC3H6, SLC2A13, ABCB8, EEF1D, TRIM47, CCDC47, ARSB, ELP3, CCNB2,
NR5A2, ZNF883, MARS2, MAPKAPK5, PPP2R5A, RPL36, TMEM114, UBE2K, KRTAP17-1, BHLHE41, C12orf43, RAET1K, SYF2, REX1BD, SF3B5, OXA1L, KNG1, WDR27, MPG, ENOPH1, CELSR3, NCK1, NOVA2, RPS12, NUDT3,
ZC3H15, POT1, C16orf86, RPL31, RCBTB1, HIKESHI, CST9, CD8A, GOLIM4, NETO2, NUDCD2, TTC21B, ZNF559, AGPAT5, ARL14EP, SNTB2, NUP205, FBXO5, AURKA, NFKBIA, HDAC4, OSTM1, GIT2, SEPTIN11, MTHFD1L,
SNORD50A, FER, APBA3, REV3L, BNIP3L, MTX3, ZNF3, MIMS2, CCNF, SNORA10, DECR1, THSD1P1, INTS13, TRIP4, SEL1L, SRSF5, RBBP4, OLFML2A, ARL1, TENT2, TBC1D24, THOC6, MEA1, ALKBH4, LOC100270804,
IPO4, ESYT3, SLC61A1, TMEM42, RNF6, HCRTR2, TIMM10, SNORD42A, GTF2B, UBA52, DARS1, ACP2, SCPEP1, TRIAP1, LOC100506368, HPS1, SPTLC1, KATNA1, THAP10, OIP5-AS1, CUL5, CYSTM1, TMEM64, BRD8, ISCA1,
SERPINF1, NIT1, PRKACA, SCFD2, AHCY, MIR3148, S100A13, TMEM131L, XRCC4, TPGS1, SCAND1, OPA1, IPO9, ARHGAP5-AS1, HELT, TMED3, PUS7L, NPM3, MEDAG, LIMS1, ABL2, GIPC1, ARHGDIA, MNX1, NR1D1,
PCF11, SLC10A5, TUBA1B, COL5A2, TMEM94, ETFB, SFXN2, PRC1, DHODH, TNFRSF14, RIC8A, TK1, ELAC2, HMBS, NARS2, TRMT44, SDF2, EPB41, GLA, UCHL3, PANK3, SLC35D1, SAPCD2, SNORA55, WASHC5,
SARS1, TLCD1, PET117, CAB39, ZNF292, SIGMAR1, PRND, VPS37B, GDPD3, MRPL48, ANKRD10, NCR3LG1, VWC2L, AKAP9, ZNF207, MBOAT1, PHB2, LOC653486, TNFRSF12A, ATF6, CENPL, TMEM126B, NR3C2, TCEANC2, RAET1G,
TJP1, PTP4A2, PELI1, ETNK1, BCKDHB, INF2, ACTR3C, TFPT, PRKACB, PDE12, ALPK3, MIR3188, GTF3C4, TPR, EIF3D, RPLP0, COMMD8, IDH3B, PLK5, SMARCB1, SNORD72, LINC00239, VPS11, FNDC4, UBXN4,
PLA2G4A, SNHG20, BPIFB1, MIB2, CDK4, SPTLC3, CYP4F12, TTLL11, NKX3-1, ANAPC1, PRORP, OTOR, BCAS3, ACTB, VPS37D, ABHD18, SNORD49B, YWHAE, TUBA1C, ANKZF1, LOC652276, CBX8, AMMECR1L, NTPCR, PHGDH,
RHOA, THADA, UBAC1, XYLB, COMMD3-BMI1, EIF2AK4, CRYL1, ANKRD13C, IRF2BP2, UQCC5, VPS35, TUBB3, CCSER2, SRRM2, HMGB2, COX7A2L, IMP4, ADAT2, SNORA57, QPCTL, BUB3, PRDM10, ZC3H4, CCN2, MBTD1,
KIAA0513, KIAA0232, DAPK3, RGS14, C20orf144, DNAAF2, ZNF549, CD2BP2, BROX, MIA2, SPSB1, CKLF, SLC22A4, UCP2, MVP, CASP9, COQ4, RRAGB, FIS1, TMEM216, HMGN1, ZNF815P, SNURF, MAN2A1, HSPA14,
SPATA2, SFXN4, PPP3CA, APP, ADD3, RCOR3, ZNF2, RPN2, GSK3A, DEXI, DNAJC27-AS1, SNORD57, PIN1, RAB3GAP2, SND1, EIF5B, DNAJC24, HTRA2, GAS2L3, OSBPL8, MDN1, TTPA, SLC26A1, PURB, EIF4E1B,
COL27A1, FAU, LOC391322, CRISPLD1, MIR4754, BBC3, ZNF324, COL9A3, RPL27, PDCL3, BLOC1S1-RDH5, ABCC3, SNORA13, KBTBD4, ADA, SHC3, UPK3A, RANGRF, PIAS4, MRM1, PANX1, CLCN7, ATP6V1H, CDC37, MTAP,
NEURL4, SNRPD2, RIBC1, DKFZp434L192, ITGB1BP1, NOCT, LSM5, TSACC, PTPRG, KIAA0930, TWF2, ZKSCAN2, ZNF384, MRFAP1L1, OARD1, CDCA3, ACAT2, SDCBP, BCL7A, EEF1B2, FAM131A, WDR53, TMEM175, MRRF, ABCA7,
MIR658, LRRC37A3, EPC2, RCCD1, REEP3, MIR4266, RPL26L1, LRR1, EIF4A1, SNORD116-3, TPP1, HTR5A, UTP3, ARSD, ANKRD28, UBL5, NFX1, ZNF503-AS2, AGBL5, SLC35H1, NFYC, CEP89, EGLN2, MAPK6, FNTB,
DNAJC14, ACAD10, SLC6A15, AMDHD1, CLU, KBTBD3, RPLP1, TCEA1, PLEKHG2, LOC257396, CHCHD3, AIRIM, APOA5, MIR554, BCS1L, ARID3A, PRDM10-DT, LIPT1, CIMAP3, CRTC1, ATP5MC3, ZNF17, TMEM87B, ECD, NSG2,
ENO1, CERT1, CCL20, FARSA, GOLGB1, ISY1, SMIM19, NDUFC1, RNF24, GK, CBR1, ARPC2, TMEM41B, CD248, C1GALT1, MRPS7, FEM1B, ARMC6, EXOSC2, ANKRD11, FAM161B, IPO13, FRG1, EBNA1BP2, SH3RF2,
ZNFX1, IRGQ, GNB2, TMEM14B, TPCN1, TANGO2, SRSF11, IL17RB, ASCC2, AIG1, MEX3D, GSS, HLCS, BCL2L12, PHAF1, USO1, UMPS, ZNF362, ANO6, H2AC8, SH3TC1, KDM6A, RAPGEF6, ANKRD50, JAKMIP1,
FLVCR1, MAIP1, SYNGAP1, KDM3A, SARNP, UBN1, CYP3A43, MTARC1, BCL9L, ZNF420, SLC35A3, H3C3, DNPH1, PXDC1, CLPSL2, RCHY1, NUP42, MED28, MIR639, H2BC3, BNIP2, LSM4, KCTD5, SH3GL1, SEPTIN9,
CYREN, GOLGA4, TMEM253, BCL2L11, RBM6, MCOLN1, DGAT1, CDIPT, BSG, CD320, TFRC, AP4M1, NR1H3, SIRAL1, H2AC21, SAMD4B, PSMD4, LRRC2, THPO, SETD4, FANCL, MTUS2, CEACAM1, AFMID, WDFY2,
PPP1R3C, ITPRID2, FLJ42351, ANAPC10, SRF, PNO1, ZGPAT, PLAG1, ATP6V0A1, BCL2L2-PABPN1, MTM1, NGEF, ARAP3, SRSF1, OBSL1, NCK2, CLCN2, PMM2, RNF5P1, ERC1, ERRFI1, TENT5B, BCLAF1, RILPL2, NFRKB,
AGL, TMEFF1, MRPL24, TCEANC, VKORC1, PPCS, CCNL2, IER5, SAMD10, TREM1, LYSMD3, CAD, TUFT1, PDK1, VAMP4, MED10, AIMP2, AMN, RRAGA, HIF1A, DOHH, ZDHHC4, DYM, CD46, FOXD1,
DYNC2LI1, TCN2, RAD23A, PSMB3, EARS2, RNF7, IFT172, HNRNPDL, FBXW11, FOXP4, DEPDC7, DIAPH1, PLA2G12B, FOXD3, PDGFB, VDR, KMO, LRFN4, CITED2, C1RL-AS1, CENPK, ETHE1, CUL3, OCEL1, CDCA2,
UCKL1, HADH, PXN, FUT6, STARD9, ACTR2, SLC33A2, TPRN, LMNA, KLHL36, NDUFS6, ATP6V0E2, CCDC61, UBE4B, SPR, RBM7, USP28, PER2, RILPL1, FOXQ1, MYCBP2, DNAJC5, DUS4L, NR1I3, DPH2,
UBE2S, G3BP1, FBXL2, PEPD, TMEM248, DENND4B, NSD3, NOP16, BIRC3, EFEMP1, FLJ13224, CHTOP, GJB2, PLPBP, MCM2, PSMB1, ATP6V1F, PANK2, INO80B, PPFIA3, CHST12, SNX21, CBX5, ZNRF3, ZFP91,
ANKRD34A, MIR4647, CDC50A, ITGAV, FBXW4, ZNF354B, MIR1260B, PYCR1, PLK1, ALLC, PPT1, VPS8, GNMT, SNAI1, SNORD138, SSB, ZNF687, KIF11, EXT1, TNPO2, HSCB, GTPBP10, CNBD2, PROCR, SRSF6,
TIMM21, VTN, CCNT2, ZNF566, RPL10, CHD9, ZNF688, SELPLG, RCC1L, UCK2, ANKRD13D, VPS35L, RNASEH1, CDC50CP, PUM1, CAPRIN2, STXBP6, PLBD2, ZNF90, RNF187, CHN1, DLG2, TCF3, B3GAT3, WEE1,
TMEM69, EBP, JUND, ABCA1, FKBP1A-SDCBP2, PPIC, CDR2, KLHL32, MIR3917, C22orf39, NME2, MINDY2, GPBP1L1, ZNF8, RAB11FIP5, TESC, ZNF718, OSER1, XPO6, NSMF, SNORA16A, JPT1, PDE8A, ANKRD18A, RRM1,
LOX, ITPR1, TEX55, C1QL2, NBEAL1, ANKRD53, TSNARE1, SNORD42B, POR, ICA1L, LINC00482, GGCT, PDE4DIP, KNSTRN, RAD1, KCTD21, DNAAF5, SALL2, STX16-NPEPL1, MIEF1, MTFP1, DHCR24, LDAH, UBE2QL1, SNRPC,
RANBP10, MRPL32, SERINC4, ACCSL, MAPK3, ATF7IP2, ANGPTL8, MYOM1, VPS37C, GBE1, DBF4, BCL10, PRDX6, TP53BP1, SEPTIN10, NOC4L, DCAF13, PARP4, FAM193B, VDAC2, STK35, KLF9, MAN1B1, SNTN, ROMO1,
PSMD7, MIR153-1, RPS11, ASNS, CCDC32, USP24, ZNF251, KATNAL1, FADS3, CAPN7, TMEM106B, LIN52, MBOAT7, DHX34, MAPKAPK5-AS1, ZRANB3, IFT46, CASC3, CDK8, IKBKG, PRDX3, ESD, AATF, ANKRD49, PRKRA,
TIMM8A, DCPH1, MIR4756, GPAT4, HPS4, ANKRD39, RMRP, SMAD9, ANGEL1, BMP2K, SLC25A20, SUV39H2, STRBP, ATXN3, NUDT9, CFAP68, CDC42, RBBP6, AFG1L, MRPL23-AS1, PILRA, FOXN2, CFLAR, FBXO31, LBX2,
EIF2B1, SGPP1, RRP12, HNF4A, FCGRT, WDR90, EPM2A, GPATCH11, MIR663A, RAN, SLC39A5, WASL, LTAP1, TRDMT1, CCDC146, ANGPTL5, NIPSNAP1, NUDT7, PRMT1, SPRTN, MIR22HG, SPAST, MRPL52, TMEM151A, ANAPC5,
ALDH5A1, RBP4, SNORD86, RECQL5, MRPL33, PAH, HMMR, SMIM29, SETDB1, GPHA2, MCL1, MSANTD4, RRAS, CASP6, NUAK2, OR6T1, COMMD9, CPNE1, MIR22, MIR4443, TMEM185B, RIOK3, STARD4, UGP2, CCDC18,
WHAMM, KLHDC9, C16orf46, NF2, TOR1AIP1, NIP7, WDR19, POLR2L, STX10, NACC2, FAAP24, ANGPTL2, BEX2, ANKRD37, PICALM, LOC81691, STK36, AQP3, MFSD2B, KLHL22, TCEAL9, NCBP1, DDX31, PHC1, SCD,
RABEPK, IGHMBP2, TUG1, DISP1, ARPC1B, SLC30A6, MAP3K11, PPAT, PPP1R14B, TYW3, PEDS1, RAB37, FMNL3, RFX1, CEP162, ADSL, ZNF146, CLIC4, EIF2B5, SCAF1, CAB39L, DNAJC27, SCAP, NCAPD2, HARS1,
PDIK1L, DKK1, ACAD11, CETN3, TTC33, RBIS, PLA2G6, DMXL1, CGREF1, KLHL12, EEF1E1, DNAAF10, DUSP1, PAPSS1, PGC, SLC2A4RG, TM4SF1, MIR1469, DYNC2H1, ISM1, TAF5L, DNAJB14, ATM, METAP1, RNF10,
FAM86C1P, MT1X, LOC374443, FMN1, DNPEP, FBXL19, MXD4, PLD3, ZNF441, DEFB132, DNAAF4-CCPG1, CCNYL1, PELP1, CNNM2, MRPL34, PRKD2, TMEM97, PHTF2, PWWP2A, NPY1R, YAF2, SMYD4, RBKS, LARP4, CCDC90B,
LYPD3, PPIA, CPSF4, PIK3R3, KGD4, DXO, CCDC12, PSTK, MIR4434, SLC2A11, GTF2A1, LOC100287944, FAM227B, STK40, VPS13C, LNP1, MIRLET7I, MRPL40, PCGF1, ETV3, MNT, NFXL1, PARD3, HAAO, MIR615,
PIP5K1C, ZBTB24, KIFC3, CENPI, BAMBI, PGAP2, SRBD1, BUB1B, KLC4, SDHC, ATP6V0C, HDAC5, MYL6B, GPX7, NSL1, TELO2, NDUFA11, ARL8B, TCAIM, ACOX1, CHPF, HRAS, VIPR1, FLJ25758, NOD1,
SUSD1, DTNB, GAPVD1, NASP, MIR548H2, DYNLT4, ATAD2B, ARPC5, PLD6, FKBP5, CDC7, NOC3L, SVOPL, GPR137C, S100PBP, DGLUCY, FKBPL, SNTA1, LRRC46, LDLRAP1, PSMD6, GDF15, SRSF3, CLTC, NOAZFP,
NDUFA13, RPSA, NAMPT, GIN1, C19orf25, TERF1, LOC100130691, P4HB, FNDC8, DLD, ENTPD6, BMP4, GLO1, TMCO6, MMACHC, PIP5K1A, XPOT, FBXO25, PNPT1, SLC7A2, TAF4B, PRXL2A, NID1, ATG5, ARFGEF2,
SCRN2, MBLAC2, SCRN1, INTU, MXRA8, MRPS9, GUF1, ROCK1P1, MIR1292, DDX56, DDX10, FLJ30679, PMS1, WBP4, ZBTB46, SNORD26, BANF1, LOC642361, DNAJC1, XRCC3, MIR3913-2, SLC35B2, FNTA, ZFYVE21, HNRNPD,
RNF207, RIPOR2, TIPARP, FGD6, TXN, MITF, KIF9, MOB4, ATP5MC1, SETD1A, HOXA5, PDHX, EIF4E2, LRPPRC, UBAP2, IFT38, SEC23IP, SLC5A6, RPRD1B, SNHG8, PTCD2, PCDHGA1, LIN7B, ABCC2, SNORD139,
DDX59, METTL15, TTI1, PTBP1, CHM, CHCHD4, ADRM1, FBXO15, GMNN, RBM18, MIR18A, PLEKHB2, XXYLT1, NUP93, SLC17A9, GSG1, HOXA4, NPAT, AVPI1, CYP4F3, TMC6, ZFYVE28, PLIN4, COG5, SHC2,
SNORD25, G0S2, ZNF576, CENPA, TXNL4A, SNN, PPA1, GPR15LG, ZNF343, AMT, MAX, USP2, FBXL22, ETF1, C7orf25, SMOX, GYG1, PPRC1, FTCD, PTGES2, IL12A, GALT, TP53INP2, SIGLEC17P, BABAM2,
SIL1, PDXP, FAM167B, RNU4ATAC, RHOC, COQ10A, PHLDB2, TSEN2, ID1, C1RL, GADD45A, GSTA4, MRPS26, GLOD4, ACSF2, PLEKHB1, SNX17, CHEK1, OSM, DENND5B, CALU, RAB8A, RNF34, HELZ2, FOXS1,
FEM1A, ANKRD22, ST13, OSGEPL1, LOC731424, PDPR, MCEE, SMIM15, ATRN, ARF6, SHMT1, CFAP36, TST, DNAAF9, CARNMT1, DHX57, DPP3, SHMT2, FARP2, UTP11, IWS1, LNPEP, TPD52L1, ADNP2, BTBD19,
MELTF, STMN1, WRNIP1, NOP9, H2BC5, NCR2, REG1CP, MTDH, PYGL, SLC25A24, RPL13, PDK2, ASTE1, FAM234A, MAD2L1BP, SERGEF, TIA1, DDX41, CADPS2, GRM1, ADHFE1, TMEM109, MELK, ACAD9, TSPYL1,
SMCR8, PGM2L1, TCF25, MED14, GTF3C2, NEDD1, ACADM, MIR564, PNP, CEBPA, PSMD13, CATSPERZ, CCDC163, CEP131, TNS4, SPNS1, ZXDC, TOE1, CDK5RAP3, NIFK, KIF5C, HNRNPU, ZNF322, SAE1, NINL,
TMEM147, CXCL2, ZBTB4, DHRS4, TMEM79, CDS2, UBE2D3, MYO9A, UBE4A, WASHC4, GABPB1, TIGD5, MIR3650, FAM86HP, NUFIP2, ANKRD6, SWAP70, CCS, SMIM13, RLF, PTP4A1, AP1AR, NR1H2, YTHDF1, KANK2,
LZTS3, MYBPHL, PYCR3, WDR59, MAFG, DDX27, ITGB1, RETREG2, RRP9, CEP57, CYC1, CNOT2, MIR100HG, SOCS1, C4BPB, TIMM22, UBE3C, PAFAH2, CD63, ZFP64, ODR4, RAP2A, MBIP, DNAAF11, EMSY,
TMEM33, RPS6KB2, CXXC5, SUDS3, CEP70, RAB11A, U2AF1, PEDS1-UBE2V1, PLEKHA8P1, LOC645513, VGF, TUFM, CLN3, RORC, ADAM15, SESTD1, SYPL2, PRKN, UFSP1, SLC37A4, VLDLR, RER1, ING1, BTBD7, HNRNPC,
ARL5A, TDRKH, KAT6A, TMEM80, HSPA4, PPP1R12C, SLC50A1, TM9SF4, CLINT1, ERMP1, NIBAN1, ZNF775, APOC1, MCF2L-AS1, OTUD3, ARMC5, ZNF331, CRK, LOC100240734, SOX18, MYD88, POLH, MIR3196, SCARNA13, IFRD2,
SPSB2, POLR1F, RHBDF2, NAPA, UTP18, GMPPA, SLC19A2, TM6SF2, ZNF584, MRPL23, C3orf52, RPN1, SLC25A13, ZBTB37, MIR3189, ANKRD12, RAI14, CALB2, MRPL2, KLF11, RSAD1, WNT1, MYMK, REEP4, ADAM10,
SLC16A6, IMMP1L, MYSM1, CLRN2, SLC25A31, PCYOX1L, EXOC7, NOTUM, MAFB, THAP6, ENO3, PLEKHG4, IFT70B, CALR, TBCB, RAB5IF, ABRACL, RPA1, NCOA5, RNF144A, TRAPPC2B, SNORA50C, GAL3ST4, EEF1AKMT3, SLC15A4,
SPEN, MDM2, PLEKHH3, SPG7, SREK1, MZT1, SMAD6, EIF3H, RBX1, FASTKD4, PIM2, NUDT19, TEAD4, ARFIP1, CREB3, PSD, CEP290, TRMT6, RNH1, CXXC1, HOXD10, SRRD, MIR657, POLG2, H2AC17,
RPS15, ZNRF2, PA2G4, ZNF253, NUS1, DUS2, MIR4426, PTMS, YARS1, NFIA, WDR18, KLHL28, MRPL41, ANKRD54, CTU2, AKAP1, PRCD, MIR1238, AAR2, CSF3, XPNPEP3, PACC1, AMDHD2, TMED7, LINC00652,
USHBP1, ADAT3, IMPA1, SPIN1, CDCA8, B3GNT2, DDX54, FIP1L1, DMTN, MLH1, MCCC1, PHLPP1, NAA60, BRCA2, NAB2, RAB3C, SF3B4, SNORA71B, MFSD1, ADAM23, PPIH, TBC1D17, TMEM102, KAT5, ZNF552,
PRELID1, AHCTF1, ENPP7, STARD3NL, DUSP6, ST3GAL6, CTNS, SCARA3, VRK2, ARSK, FAHD1, POLR1D, SLC31A1, STAT6, NDUFS1, INTS10, CAMK2D, SNHG12, SLC12A6, RPL19, INPP5B, RHBDD3, LRRC61, CTCF, ETNPPL,
MLLT10, COPS9, CHRDL2, MIR4309, NPM1, LEFTY2, SLC25A37, WWOX, EMG1, IST1, SERF2-C15ORF63, DHX30, KIF16B, ALS2, WWC2, LOC100505549, ARFRP1, GNA12, MCCC2, TRAF7, ITIH4, ZSCAN22, DNAJB2, FSCN3, E2F3,
OSBPL1A, FAM161A, SRP19, ADGRA3, ELMOD3, ABCC5, MYO19, SNORD27, CLIP1, PRKCSH, CLTB, ARRB2, FBXL20, SGO1, SFPQ, CCL16, SNORA17B, BLOC1S6, LOC389765, MX2, FBXL18, HEATR1, CYCS, FKBP1A, GLS,
LOC148413, NTMT1, RRP1B, AP1G2, F7, DRC3, BAALC-AS2, CPT1A, CCDC38, WWC2-AS2, COIL, P3H3, SLC3A2, CERK, TMEM259, KIAA0586, PSMC2, CREBRF, SDAD1, CPLANE2, AGTRAP, GXYLT2, AK9, ACE2, TTC31,
CENPS, UBFD1, ARL2-SNX15, COXFA4, MYL12A, CAMKV, FUT8, TYW5, TMA16, GCSH, VMP1, USP4, HADHB, USP53, LSM3, PHF7, SPHK1, ICAM1, SENP2, GEMIN5, FNDC3B, TNNC1, TPI1P2, MTMR14, EDEM3,
EIF3B, RAB18, IFI30, SARS2, THAP8, KANSL1L, BORCS6, FAM162A, NDUFB6, AHCYL1, TM9SF3, CFL2, CBLL1, PHF19, RELL1, PSMD3, ANKRD30BL, FOXA1, DHX40, LPXN, MRPL51, GALM, IDH1, NEK11, HOXD11,
TIGD1, PRPF19, SEPSECS, FHIP1A, UGDH, PTBP2, FAM185A, MICOS13, TAS1R2, ATP1A2, IDI1, CD302, IGF2BP1, DIPK1A, CEP85, STAG1, ATF7, MIOX, MKKS, HOXA11-AS, FBXL17, DLEU2, ASPM, TP53, ANLN,
HOXA11, BAG1, CEP97, SPCS1, PNOC, NUF2, TEX14, MST1P2, GIPC2, SLC68A1, DNAAF19, SNORD68, ZNF500, SAYSD1, GEMIN7, CDA, SKP2, C1orf220, DSCC1, APOBEC3C, PKP4, HAO1, DESI2, TMEM232, BAP1,
H2BC15, PWP1, TF, TPX2, PFN2, MAPK13, OAT, KLHL21, STIP1, MUTYH, SLC25A17, FTH1, POLRMT, NR1D2, CHMP4C, UBE3D, TFB2M, DCAF12, MAP2K3, DNAJA3, SPC25, ZNF189, CIAO3, RNF128, VASP,
MEMO1, SYNCRIP, ZNF142, HOXA1, PEX16, DLL3, ERLIN1, HNRNPM, GDE1, DHX9, PPP1R14D, THUMPD2, ARIH2, HIGD2A, ATP6V1D, LIG3, FBXO45, ELP4, SLC9A3-OT1, ACOT8, CCDC9, RIN1, RPL41, MTMR4, CYP20A1,
EEF1E1-BLOC1S5, BLOC1S3, PET100, TBCEL, TBL1Y, SKIDA1, RBM4B, PRKAR2B, ARFGEF1, YBX3, KCNA2, DENND6A, RELB, GLUD1, SLC51B, PTCD1, CDK20, MIR3939, CASD1, MOB3C, NTHL1, MTCL2, LOC728730, OBP2A, BCOR,
SNORD50B, RBMXL1, NADK2, EME1, MRPL53, FAAP100, NEAT1, ST6GALNAC2, NAALADL1, OSGIN1, CCT7, ERP29, SREBF1, GCGR, CNTD1, ZFYVE1, FN3KRP, MTPAP, COMMD3, ATXN1L, STK11IP, PANK4, SAR1A, COPZ2, AMBP,
USP14, RNF31, MRPL18, ADRA2B, XRN2, SLC7A6, TSLIG3A, PTPRS, DIS3L, GTPBP8, SLC35D4, TONSL, CHMP2B, SCARNA2, ELP1, ZC3H3, UBE2D4, C15orf61, TMEM14A, LPCAT3, CCDC85C, OLMALINC, CCP110, UVRAG, KHDRBS1,
MIR3065, RWDD1, SLC7A11, YWHAQ, EIF4H, POGLUT2, RALGAPA2, ATP6V1B2, RPRD1A, ADCK5, GEM, RNF149, BCAS1, ERLN, ENTPD4, AUP1, NOP14, LUC7L2, AP2A1, ATP6AP2, COL6A4P1, ZNF800, SMAD3, BRDT, IL6ST,
FAM204A, HPS3, PALB2, TSSC4, FAM168A, UBOX5, IPO7, PTCH1, FTL, SLX4IP, GCH1, LAD1, CALHM1, TRNP1, TAGLN2, DHRS4-AS1, TMEM127, PDSS2, HOXD1, ESCO1, MBD1, FAM168B, EIF1AD, SERTAD3, SERAC1,
DAZAP1, TMEM258, TECPR1, KBTBD2, MARF1, BCAS2, MIR548AN, FLCN, PXYLP1, NDUFAF5, NAIF1, SLC7A9, PDIA4, LASP1, PSMA7, BDNF-AS, GATB, TRMT10A, BMF, SLC9A8, GUCY2C, TOLLIP, CSPG5, LOC100130093, PTPMT1,
ODAD4, SNAP23, MEPCE, COQ8A, FOS, PTGES3, PSKH2, SLC25A5-AS1, SPTBN4, RHNO1, SSR3, CFAP90, G6PC3, CIAO1, YIPF2, WASHC2A, CLDN9, MAPDA, AUTS2, LOC100289495, MIDN, SNORA60, THAP9, BRIX1, TRAPPC3,
SHF, SNHG7, CMC2, EFCAB11, MCM8, CNP, SNORA53, MYNN, KLHDC3, ERLIN2, SPATA12, MRPL38, SLC7A5P2, ZNF76, LINC00574, SLC2A8, EXOSC6, PHPT1, METTL5, SSU72, SLC23A2, HYAL2, CCDC197, NTSR2, TBL2,
NEU1, TRIM15, TOP1MT, CKS2, SUMO3, SELENOS, TNKS, TSKU, ZNF789, STC2, SLC7A6OS, COASY, SLC39A10, SLC35A5, VSNL1, PCCA, SNCB, TMA7, MIR3651

Gene list: USF2_HepG2_hg19_1
